Organism: Homo sapiens
Source: Harmonizome dataset TargetScan Predicted Nonconserved microRNA Targets
Set type: microRNA
Association: target gene-microRNA associations predicted using nonconserved miRNA seed sequences
Measurement: association by computational motif search

Genes (412):
SST, TRIM14, ST20-MTHFS, MBOAT7, MTHFS, C15orf32, PCMTD2, PAH, ABCC5, RGS18, MT2A, SNRPG, DDX47, TMEM68, SERINC1, FYB1, PCDH18, B4GALT4, PRELID3B, TMEM245, EXOC1, DCLRE1A, SESTD1, GPRASP1, MCM4,
TESMIN, TBC1D24, USP51, CCNH, MS4A3, SNRPGP15, MIS18A, DEPDC1, ODF2, AGGF1, ANXA10, ZNF280D, ISOC1, RPL31, ADGRE2, F2R, ZNF676, ZMYND11, TEX30, KRT12, SDHD, GABRG1, TTC39B, NSRP1, NCOR1,
ZNF254, TTC23, NGLY1, USP45, FASTKD3, ZNF680, RGS8, ABCA8, LYZ, IGSF10, ZNF100, ZNF85, INTU, MACROD2, MED4, KLHL7, ZNF626, TRPM7, AQP9, UQCRFS1, LTV1, CTCFL, ZNF138, PALM3, EFHC2,
ZNF257, NDUFA2, ZNF721, CSE1L, MAK16, MTERF1, GPR180, TLK1, PLEKHA5, C1orf146, SV2B, ADGRG6, C15orf40, TMEM128, NAA16, ZNF114, TRIM36, ZNF267, NUTM2G, NUTM2F, SLC15A4, ROBO1, SYNJ2BP-COX16, SCG5, COX16,
NCCRP1, C3orf52, HEXIM1, ZNF107, TBL2, ZNF30, BEX5, UPP2, MICU3, GIMAP7, SLC1A1, GPR155, AGPAT4, COX20, ASAH2, ZNF732, CHGB, RBBP6, FBXO25, CRISPLD1, ZNF263, ACO1, ZNF701, SPEF2, CTSC,
STXBP6, MAGEA1, GLT6D1, OSBPL3, TFAM, ZNF493, HOXD13, MESP1, ZNF578, GPALPP1, GPR22, ASNS, TTF1, SENP6, NEDD9, ZDHHC21, TYMSOS, CCDC73, SRSF1, GPC6, COQ7, SERPINB7, KPNA7, RGPD1, SKIL,
A1BG, CDH1, KLHL13, SLC44A5, TMPRSS11E, ZNF208, CENPN, ZNF761, PABPC5, ABHD18, TES, SERTAD4, AFG2B, VBP1, FKBP5, C10orf88, HTR1F, PARL, LMAN1, SPART, HIBCH, SAMD3, TCP11L1, MAGEA8, FAHD1,
CNKSR2, PNRC2, ZNF782, ZNF681, KRTAP1-1, AAGAB, CARD8, CCDC102A, YTHDF1, TRMT5, ZNF575, UBE2V2, LMBR1, ARG1, MARVELD3, SMPX, SNRPE, UQCR10, ATE1, TRANK1, RFK, PNN, LAMTOR1, SEM1, SLC25A36,
CLEC12B, SMN2, APAF1, SGPP1, RPS19BP1, GOLGA6C, TXK, VIP, PRPH2, BEX4, SIKE1, ZNF714, MAGEB10, C17orf58, ZNF682, RIC1, WSCD1, E2F8, UMPS, CCDC62, SMN1, ZNF461, PTGR3, MTMR8, LGR4,
SPATA18, CRELD1, CDC40, SLC6A15, CLMP, ZNF117, KRT6B, ATAD1, PROSER1, ZNF677, PNO1, ZNF382, TMOD3, NFX1, ACAA1, TSNAX, GOLM1, BLOC1S6, SEC23A, N4BP2L2, NEK10, ALG13, RP2, PKP2, SKP1,
COMMD6, ZNF708, TRAPPC6B, C5orf22, SGO1, ECHDC1, PANX3, RNF38, ENGASE, IHO1, FANCD2, ZIC4, PTPRQ, C9orf85, FAM217A, SLC25A17, ZNF669, AP1S2, AZI2, AFF4, PATE2, DLC1, KLF8, ZNF813, PKDREJ,
COL4A5, ZNF473, SAMD9, TMEM50A, ZNF253, ATG2B, MBL2, C2CD4A, UBQLN3, TSR2, PDK4, FFAR4, MARCHF1, GPBP1L1, HRG, ANGPTL1, CAB39L, GHITM, ADH4, ZNF765, DTNA, KRTAP4-9, SP100, ZNF695, PRLR,
GNAS, KRTAP4-7, MAN2A2, PRTFDC1, TMPRSS11D, ERI2, OXCT1, BTNL8, DDX28, TRNT1, GARIN1B, CPPED1, ANKRD33B, OCIAD1, DKC1, NOL8, SAA2, FDX1, POC1B, ANGPTL7, KCTD3, GET1, DENND10, ST18, CDIN1,
SLC35G3, ZNF655, MEIOC, TREM1, EDNRB, JMJD6, PJA1, ENO2, CEP44, NAP1L3, PDHA1, MAPK9, FCRL2, SLC17A5, RIMKLA, ACYP2, GOLGA8B, TADA1, CNOT4, ARMC8, HPGD, CCDC34, IQCE, WDR20, MAGEB18,
MAP4K3, SLC66A1LP, UFM1, PAXBP1, ZNF91, GCM2, DDX4, SYT4, SAMD12, RBM26, ZNF750, ARMS2, CAB39, RBM6, ARSD, SIGLEC1, XKRY, TRDN, SH3YL1, SIRPB1, MED12L, PRR13, GCAT, ANP32A, ASB15,
ODF2L, KCNV2, TMEM144, FCHO2, XKRYP7, EPHA3, ZNF780B, ATP6V1E1, SMCO4, PDE8B, REEP5, SNX21, DNER, CRLS1, ZBTB26, VPS13C, WBP2NL, SLC4A10, LGR5, SLC4A8, GRTP1, PDHX, TBX5, RACGAP1, AASDH,
FIP1L1, CTCF, ZBTB1, OXNAD1, FBP2, PPFIA2, ZNF136, LIN54, SLCO3A1, OR7D2, ZNF287, MCM6

Gene list: hsa-miR-23a
microRNA 23a. microRNAs (miRNAs) are short (20-24 nt) non-coding RNAs that are involved in post-transcriptional regulation of gene expression in multicellular organisms by affecting both the stability and translation of mRNAs. miRNAs are transcribed by RNA polymerase II as part of capped and polyadenylated primary transcripts (pri-miRNAs) that can be either protein-coding or non-coding. The primary transcript is cleaved by the Drosha ribonuclease III enzyme to produce an approximately 70-nt stem-loop precursor miRNA (pre-miRNA), which is further cleaved by the cytoplasmic Dicer ribonuclease to generate the mature miRNA and antisense miRNA star (miRNA*) products. The mature miRNA is incorporated into a RNA-induced silencing complex (RISC), which recognizes target mRNAs through imperfect base pairing with the miRNA and most commonly results in translational inhibition or destabilization of the target mRNA. The RefSeq represents the predicted microRNA stem-loop. [provided by RefSeq, Sep 2009] (NCBI Entrez Gene Database, 407010)
Link: http://www.targetscan.org/cgi-bin/targetscan/vert_70/targetscan.cgi?mirg=hsa-miR-23a
